Organism: Homo sapiens
Source: Harmonizome dataset CTD Gene-Chemical Interactions
Set type: chemical
Association: gene-chemical associations by manual literature curation
Measurement: association by literature curation

Genes (49):
AGT, AKT1, APEX1, ATM, BAX, BCL2, BCL2L1, BECN1, BRCA2, CASP12, CASP3, CASP8, CASP9, CCL2, CCNB1, CCND1, CDC25C, CDK1, CDKN1A, CDKN1B, CHEK1, CHEK2, COX4I1, COX4I2, CXCL2,
CXCL3, DCT, FANCD2, FGF2, H2AX, HPRT1, IL24, MAP1LC3B, MGMT, MLH1, MPG, MSH2, PARP1, PMS1, PMS2, POLB, PRL, RB1, RELA, TERT, TNF, TP53, VEGFA, WEE1

Gene set: temozolomide
Link: http://ctdbase.org/detail.go?type=chem&acc=C047246
